Relations of Homo sapiens ART3 in curated interaction databases, through Pathway Commons

ART3 interacts with ALCAM (IntAct/BioGRID) [PMID 21988832]; ARSK (BioGRID) [PMID 26186194, 28514442]; ATP12A (BioGRID) [PMID 26186194, 28514442, 33961781]; CHD1L (BioGRID) [PMID 26186194, 33961781]; DDX19B (BioGRID) [PMID 26186194, 33961781]; DYNC2LI1 (BioGRID) [PMID 26186194]; GALNT7 (BioGRID) [PMID 26186194]; GPD1L (BioGRID) [PMID 26186194]; HSPA12A (BioGRID) [PMID 26186194, 28514442]; ITGA7 (BioGRID) [PMID 26186194]; ITGA8 (BioGRID) [PMID 26186194, 28514442]; MAP2K2 (BioGRID) [PMID 26186194]; MDN1 (BioGRID) [PMID 26186194]; MFSD4B (BioGRID) [PMID 33961781]; MGAT5 (BioGRID) [PMID 26186194]; NAGLU (BioGRID) [PMID 26186194, 28514442]; NCF1 (BioGRID) [PMID 33961781]; PAM (BioGRID) [PMID 26186194, 28514442, 33961781]; PIGO (BioGRID) [PMID 26186194]; POGLUT1 (BioGRID) [PMID 26186194, 28514442, 33961781]; PRKCD (BioGRID) [PMID 20395553]; PSEN2 (BioGRID) [PMID 26186194]; RAB39B (BioGRID) [PMID 26186194, 33961781]; SCAMP2 (BioGRID) [PMID 26186194]; SPG7 (BioGRID) [PMID 26186194].
ART3 interacts with TEX101 (IntAct/BioGRID) [PMID 30097533]; VMP1 (BioGRID) [PMID 33961781]; ZNG1C (BioGRID) [PMID 26186194, 28514442, 33961781].